Postsubiculum, layer 1
Mus musculus, Enrichr library Allen Brain Atlas

Set type: genes expressed above or below the brain average in a brain structure
Resource: http://www.brain-map.org/

Up-regulated or higher (301):
Zbtb16, Sephs1, Pou4f2, Prss38, Pawr, Fbn2, Plpp7, Adam29, C9ORF43, Phldb2, Pnlip, Gys2, Stab1, Tmem221, Cbr3, Tmem45b, Slf1, Arhgap5, Hlf, Aldob, Ston1, Alx1, Slc14a2, CYP4F22, Il1rl1,
Marveld1, Btla, Rxrg, Lrtm1, Ccl24, Fbxl7, Slc17a4, Reg4, Slc26a1, Tesmin, Nrk, Cpb2, Tnfsf15, Ppp1r35, Edn1, Bpifb4, Rnf111, Papln, Pde3b, Tbc1d16, Tmprss11a, Or5ar1, VN1R4, Nup160, Il20rb,
Foxd1, Cd79b, Vezf1, Col23a1, Rapsn, Thbd, Cdh19, Ripor3, Upf3b, Polr2c, Lcn2, Dut, Fam72a, Alx3, Cdk2, Tgs1, Xpnpep2, Slc15a1, Fgfbp1, Diaph3, Enam, Lct, Ccnyl1, Atad2, Efemp1,
Cpa4, Ca3, Ahrr, CYP2F1, Nat8, Pkhd1l1, Itm2a, Nrm, Dll4, Tspo2, Myom1, H1f6, Tmem95, Dock5, Cd38, Gucy2f, Fdx1, Irf1, Six5, Glis1, Zfp64, Arhgap28, Hp, Myl2, Myocd,
Taar9, Pfas, C5ORF45, CXORF23, Cavin1, Rbl1, Fcer1g, Cst6, Ms4a3, Smoc1, C10ORF2, Il1f10, Fn1, Gpr33, LOC730159, Ccin, Il21, Tmc1, Clec12a, Prkag3, Paox, Tmem240, Lrig3, Zkscan17, C2cd4c,
Mfap5, Dok5, Ifitm3, Haus7, Or56a4, Llph, Ntsr2, Cldnd2, Calcrl, Krt36, ZNF558, Tgm4, Arfip1, SAA2-SAA4, Itgb7, Rdm1, Nr0b1, Cytip, Slc22a6, Abca13, Slc6a12, Atp12a, Gale, Sun5, Kiss1r,
Rhbg, Fcgrt, Ctsw, Lonrf3, Or9a2, Alkbh4, Znrf4, Ms4a8a, Rnase13, Unc45b, Arhgap29, Pnmt, Fabp6, Klhl10, Slc17a3, Nr1h3, Slc39a11, OR3A3, Dlx4, Uba1, Tnfrsf14, Cecr2, Kif15, Cdc14b, Tes,
Ankrd27, Frem2, Slc25a47, Notch3, Lyz1, Hpx, Gpr161, Or1b1, Commd2, Aebp1, Zpbp, Slc67a1, Csf2ra, F8, Antxrl, DUSP13, Klkb1, Chst9, P2rx1, Vsig2, Agbl3, Astl, Stc2, Sap18, Apoa5,
Slc16a12, Slc22a2, Mybl1, Msr1, Sox17, Lrfn3, Card11, Wnt5b, Gli3, Ebf2, Slamf1, Il18r1, Commd8, Bst1, Slc22a8, Ppara, Nr3c2, Igsf1, Slc24a1, Cd93, Tekt5, Rhbdl2, Casp4, Tnfrsf13c, Disp3,
Hgd, Senp7, Bnc1, Arsk, Alg14, Atf7, Angpt4, Fam98a, Fcer2a, Dkk3, ZNF384, Ccl4, Ankk1, Fhit, Dennd2b, HIST2H2BF, S100a6, Il17d, C1qb, Mynn, C1ORF52, Tox, Sumo3, Npm3, Xrcc3,
Krt40, Fat4, Col1a1, Cd300lf, Creb5, Abcc4, Hsd17b6, Lrrc19, Akap3, Parp12, Lgals4, Zfp74, Hgf, Serpinb12, Nr0b2, Fam180a, Pole, Ceacam20, Or13d1, OR8H1, Hnf4g, Col5a2, Iqcf5, Tmod4, Kcnd1,
Ankrd53, Rag1, SLCO1A2, Dydc1, Gdf15, Pik3r5, Cdh1, Trmt9b, Elf1, Adh4, Atf1, Amhr2, Rhcg, S100g, Cdc25c, Or51d1, Tmem82, Kat2b, Fbln1, Abraxas1, Cyth4, Ehf, Fgr, Tmem236, Ube2e1,
Cercam

Down-regulated or lower (300):
Lgr5 Mrps22 Mttp Nfatc1 Ap1ar Lsm10 Klhl29 Ube2o Mrpl50 Srsf11 Pgrmc2 Bbox1 Gnb3 Hdac2 Kdm5d Slc5a3 Agfg2 Sc5d Galnt1 Trim24 Utp18 Sgsm3 Als2 Haus2 Mpnd
Cct4 Mbip Kif3a Hlx Tpp2 Dach2 Usp8 Man1b1 Morf4l1 Itgb1bp1 Ccm2 Spryd4 TAS2R16 Wdr43 Kti12 Traf1 Caprin1 Fam193a Zfp219 Mex3d Acly Me2 Zfp503 Pcyt1b Emd
Phkg2 Sync Tbcd Zfp521 Galnt2 Akr1b10 Epm2aip1 Fam20c Cyb561d2 Rpl30 Srbd1 Mrpl13 Armc6 Glo1 Pla2g6 Thap2 Eppk1 Kcng2 Zdhhc20 Myh14 Prrc2c Mmp7 Endou Lin28b Tmcc2
Haus8 Sfn Nudt1 Spata7 Cnot1 Hebp2 Birc5 Mrpl9 Bpnt2 Adamtsl2 Timcc Mif Lgals8 Nme2 Tspan11 Dnajb7 Tmed4 Zfp410 Apbb2 Lmo7 Sgo2a Drc10 Msh2 Sprr1a Ddx47
Ndufa7 Ppp1r3f Fhad1 Adprh Capza1 Tcf15 Msx2 Rpp21 Plk3 Slc17a2 Lenep Nanos2 Loxl3 Dnaja4 Arrdc2 Ptrh2 Emcn B3gat3 Ppcs Gkap1 Tlx2 Ntaq1 Tmem79 Tkt Limk2
Mier2 Gask1a Wee2 Haus4 Asb7 Rpsa Ndufaf1 Xpr1 Tcta Txndc5 Qtgal Gimap4 Scamp3 Use1 Cdh4 Arhgdia Evx1 Serac1 Eif2s1 Sox21 Tubb4a Hlcs Rala Myh10 Grem1
Siglece Cul4b Rimkla Grhl2 Mrps2 Spef1 Hoxb13 Marco Glra2 Fut4 Golgb1 Abca2 Exosc4 Hdac6 Exosc2 Usp9x Prkdc C5ORF30 Whamm Ift52 Tmem209 Gtf3c5 Enox2 Rfxank Cd5l
Bex3 Fggy Rbp7 Lmcd1 Spry1 Akap8 Orai1 Kin Pak1ip1 Phb1 Tonsl Nagk Pdcd6 Anks3 Rps6ka6 Agrn Dhrs13 Med18 Scrib Ap4m1 Tmem196 Or4m1 Gtf2h2 Tmem186 Tada2b
Cnga2 Plg Gpr107 Top3b Gatad1 NAT6 E4f1 Rhov Ccndbp1 Rps12 Rtl5 Rragb Arhgap44 Clcnkb Capn5 Col2a1 Nat10 Tfpi Tmed3 Morc3 Pigf Retreg1 Mphosph10 Tbc1d19 Atg9b
Tmpo Slc38a7 Ndrg4 Mreg Nit2 Pdk4 Bbs7 Radil Mrfap1 Riox2 Sfrp2 Ascc2 C17ORF80 Timm23 Tafa5 Mesd Zmpste24 Vps11 Rpp30 Prelid3b Fat1 Dbnl Ppcdc Mia2 Ankrd6
Gtf3c6 Traf7 Hmga1 Fabp5 Hacd4 Stx17 Agpat4 Gtf2ird1 Tmem201 C14ORF166 Apol6 Elf2 Hpcal1 C2ORF42 Hsd17b10 Eif3f Etfdh Birc2 Tbrg4 Dct Med19 Snrpb2 Odf2l Prkra Slc38a10
C19ORF53 Atp6ap1 Noc3l Dnajb4 Lin9 Myc Usp16 Elp3 Pik3r4 Dgkq Sema5a Krtcap2 Shmt1 Syt4 Idua Dad1 Gas2l1 Apc2 Fig4 Cdr2 Ppt2 Miga1 Ythdc1 Nrbp1 Rassf2
